Organism: Sus scrofa
Source: Gene Ontology annotations
Aspect: biological process
Evidence codes: IEA electronic annotation

Genes annotated directly (3):
- EDNRA (endothelin receptor type A): involved in, IEA
- OSR1 (odd-skipped related transcription factor 1): involved in, IEA
- GSC (goosecoid homeobox): involved in, IEA

GO term: middle ear morphogenesis
The process in which the anatomical structures of the middle ear are generated and organized. The middle ear is the air-filled cavity within the skull of vertebrates that lies between the outer ear and the inner ear. It is linked to the pharynx (and therefore to outside air) via the Eustachian tube and in mammals contains the three ear ossicles, which transmit auditory vibrations from the outer ear (via the tympanum) to the inner ear (via the oval window).
Identifier: GO:0042474
Parent terms: is a embryonic morphogenesis; part of ear morphogenesis
